iModulon: SG_ydaG iModulon
Species: Escherichia coli K-12 MG1655
Database: iModulonDB, dataset precise815
Category: Unknown
Method: independent component analysis of an RNA expression compendium
Expression variance explained: 0.12%

Member genes:
- ydaG (b1355): Rac prophage; uncharacterized protein YdaG [Function unknown]
